Organism: Homo sapiens
Source: Harmonizome dataset TargetScan Predicted Nonconserved microRNA Targets
Set type: microRNA
Association: target gene-microRNA associations predicted using nonconserved miRNA seed sequences
Measurement: association by computational motif search

Genes (398):
RPAP1, SLC15A1, KCNJ16, LSM6, TANC1, NUAK2, HEPACAM2, FANCL, TMEM14A, ATP10D, GFM1, MIMS2, NCAM2, SGCD, CDH19, NCAM1, TYRP1, EPDR1, VSIG1, SYT15, SNAPC1, CHML, RNF19B, GDF6, TERB2,
TRIM59, MBOAT7, GLIPR1L2, TMEM267, CANX, ATP6V0A4, PRKAB1, MATR3, PTPN22, LRRC17, TEKT3, TRA2B, CHGB, LBR, RPE, MICU3, FBXO4, SYCP1, CPE, CNTNAP5, SPARCL1, RNF113B, CYP2B6, CLEC3A, DENND6A,
ZNF432, CD93, POTEA, PICALM, PIK3C2A, ZFAND4, FAM218A, ANO3, SULT2A1, GOLGA6D, GOLGA6C, GOLGA6B, ZHX1-C8orf76, NR2E1, KERA, NBR1, MRPS25, COL5A2, SKAP2, PAXBP1, GOLGA6A, HHIP, FAM110C, IQCC, RELN,
TSGA10, EPOR, EXPH5, SARAF, UBA6, IBA57, CDC7, RIPK3, PRPF38B, SLAIN2, DNAJB14, OPA3, TAF1B, RAB23, ACSL3, PCDHB4, DRAM1, ATM, SNRPB2, SMTNL2, LEF1, GLI2, BMP3, ALDOA, MDFIC,
ZNF180, RNF169, PSMA1, FGD5, GHR, KHDRBS3, ZNF586, MYOZ3, ZFAND2A, FLRT2, PTGR2, ITGA1, ZNF595, FBXL22, DACT1, DOCK2, ZNF879, GDA, CYP4F11, SUN3, STK39, C9orf40, RASA1, IPCEF1, SLC25A32,
TICAM1, ACSL1, USP51, TMEM97, DELE1, ZFYVE27, KCNJ1, KLF6, FCER1A, FAM124B, SLAIN1, TMF1, RERG, ZFP2, ZFP90, LTB4R, TEX56P, OSBPL10, ZNF829, WWP1, LRIT3, BBS2, RBBP7, PKN2, LRRC42,
TUBD1, MIMS1, LRP2BP, ZNF559, SPHKAP, SERINC3, CYP1B1, HSD17B13, NCAPH, CCNE1, SLC39A11, TGDS, EXD1, CSKMT, LGSN, SLIT2, ZNF234, RNF180, ANKRD34C, TXNRD3, MRPL30, C2orf69, KLHL24, YAF2, SULT1C2,
OGA, PGCKA1, PIP4K2A, SLCO3A1, SECISBP2L, TMPO, RPAP3, FBN3, UCHL5, CCDC148, RPL15, TUBA1A, ANXA4, NAP1L1, KRT24, RHBDL2, SMC1A, POLE3, HOXA9, KCNIP4, ISL1, TYW1B, CBLN4, PCDHB9, SLC16A14,
MTRR, RNF20, TNFSF13B, PTPRB, MKX, GPRIN3, GALNT12, KIF21A, MPP7, TIGAR, TNFSF4, KIFAP3, TRIM23, ERICH1, CNPY1, ADGRF2P, TYW5, CYP7B1, SHOC2, FASLG, NEK7, SLC19A2, ZNF705D, SLC30A6, PDS5A,
CCDC121, PTCH1, TYW1, HCCS, UBXN4, GABRG2, CABLES1, PDZD2, IMPG2, FNTA, GYPA, KRT34, ABCA9, RESF1, NIPAL1, MARCHF1, B4GALT7, YPEL1, GON4L, OR52K1, XK, ZDHHC17, E2F2, MOAP1, WDFY1,
INSIG2, CD38, TET1, C11orf87, FBXO9, TCP10L2, NADK2, PON1, CD24, SUB1, PPP3R2, THTPA, LOC100130451, GPR39, GNPTAB, SMAP1, TRPM8, QSOX1, FAM117B, SRD5A1, WDR11, C1QTNF6, DRAM2, ZNF830, ATP7A,
SH3GLB1, GRPR, ZDHHC23, SPDL1, SYNDIG1L, IFT57, CHMP1A, LAPTM4A, ZNF599, MCM9, PPP1R12A, VWA5A, KBTBD6, DCAF16, IL7, ACAT1, RPL36A, CUL2, ARHGAP18, SOCS2, CERT1, MTCL3, NEXMIF, ELOVL7, ELOVL2,
GABARAPL1, MBD5, SCOC, LRRC7, IL31, FBP1, SLC16A2, ETFA, CTSC, DENND1B, FAM171B, BLOC1S2, CHAF1A, KIAA0408, RSPH1, TARS1, WDR20, SPEF2, CCDC89, IL1RN, ZNF592, STYX, TMEM52B, TBX3, DENND5B,
ADD3, WASF1, ABCG5, COPB1, CNTNAP4, ARHGAP6, ZNF490, CSF2RB, TUBGCP2, BHLHE40, ELF3, CDC73, SLC67A2, LILRA5, RBMS2, STX2, CYP27C1, AKAP12, EPHA7, CSGALNACT1, SCG3, STAM, SIGMAR1, ARID5B, TAFA2,
ZNF705A, GTF2A2, CXCL10, SP100, USP37, SPIRE1, ZNF737, DDAH2, AAGAB, OR2H1, MAPKBP1, DLEU7, PCDHB12, NUP50, ATP6AP2, KLHL15, FECH, ZCCHC10, TMEM63C, MMAA, CAB39, COL4A3, CPED1, GLRA3, INSYN1,
SREK1, SMAD4, ZFAND1, NRP2, ALDH7A1, ABCC3, ESRP1, RFXAP, CARD8, DNAI2, KIAA1210, ANKRD29, BLOC1S5, ABRA, GNAO1, IAPP, ZNF107, GSKIP, TRPC6, ZC3H12D, TSPYL5, ACSL5, SLC18B1

Set: hsa-miR-1179
microRNA 1179. microRNAs (miRNAs) are short (20-24 nt) non-coding RNAs that are involved in post-transcriptional regulation of gene expression in multicellular organisms by affecting both the stability and translation of mRNAs. miRNAs are transcribed by RNA polymerase II as part of capped and polyadenylated primary transcripts (pri-miRNAs) that can be either protein-coding or non-coding. The primary transcript is cleaved by the Drosha ribonuclease III enzyme to produce an approximately 70-nt stem-loop precursor miRNA (pre-miRNA), which is further cleaved by the cytoplasmic Dicer ribonuclease to generate the mature miRNA and antisense miRNA star (miRNA*) products. The mature miRNA is incorporated into a RNA-induced silencing complex (RISC), which recognizes target mRNAs through imperfect base pairing with the miRNA and most commonly results in translational inhibition or destabilization of the target mRNA. The RefSeq represents the predicted microRNA stem-loop. [provided by RefSeq, Sep 2009] (NCBI Entrez Gene Database, 100302235)
Link: http://www.targetscan.org/cgi-bin/targetscan/vert_70/targetscan.cgi?mirg=hsa-miR-1179
